Phenotype: increased ADP binding
Species: Schizosaccharomyces pombe
Database: PomBase single-locus phenotype annotations
Description: A molecular function phenotype in which occurrence of ADP binding by a gene product (usually a protein) in a mutant is increased. The affected gene product may be encoded by the mutated gene, or by a different gene.
Identifier: FYPO:0003638
Parent terms: is a abnormal ADP binding

Genes whose perturbation gives this phenotype (1):
- atp2 (F1F0 ATP synthase subunit beta): atp2-R4-3 (amino_acid_mutation, Not assayed or wild type, Enzyme assay data) PMID:1831760
